# liver development

Organism: Sus scrofa
Source: Gene Ontology annotations
Aspect: biological process
Evidence codes: IBA biological aspect of ancestor; IEA electronic annotation

The process whose specific outcome is the progression of the liver over time, from its formation to the mature structure. The liver is an exocrine gland which secretes bile and functions in metabolism of protein and carbohydrate and fat, synthesizes substances involved in the clotting of the blood, synthesizes vitamin A, detoxifies poisonous substances, stores glycogen, and breaks down worn-out erythrocytes.

Genes annotated directly (3):
- GFER (growth factor, augmenter of liver regeneration): involved in, IBA
- MET (MET proto-oncogene, receptor tyrosine kinase): involved in, IBA
- PRKCSH (PRKCSH beta subunit of glucosidase II): involved in, IBA

Genes annotated directly: involved in, IEA (8):
ATF2, HNF1A, HNF1B, LSR, PCSK9, PKD2, PROX1, RELA

Further genes annotated to more specific terms (7):
- CCDC40 (coiled-coil domain 40 molecular ruler complex subunit)
- DNAAF1 (dynein axonemal assembly factor 1)
- IL6 (interleukin 6)
- PROX2 (prospero homeobox 2)
- NPHP3 (nephrocystin 3)
- E2F8 (E2F transcription factor 8)
- E2F7 (E2F transcription factor 7)

Identifier: GO:0001889
Parent terms: is a gland development; part of hepaticobiliary system development
Child terms with annotated genes: hepatocyte differentiation (4); determination of liver left/right asymmetry (3); liver regeneration (1)
